Organism: Mus musculus
Source: Enrichr library MGI Mammalian Phenotype Level 4 2024
Set type: genes associated with a phenotype
Resource: http://www.informatics.jax.org/

Genes (108):
Abcb1b, Abcb6, Abcc1, Abcc10, Abcc2, Abcg2, Ache, Adamts18, Adh5, Agtr2, Agxt, Ahr, Als2, Amfr, Ang, Apod, Atf6, Bche, Blmh, Cpb2, Ccr2, Ccr5, Cebpb, Ces1g, Chd1l,
Cnr1, Col5a3, Cpa3, Cradd, Crbn, Cth, Cygb, Cyp1a1, Dnah11, Drd2, Edil3, Eif2ak3, Ercc1, Ereg, Fan1, Fanca, Fancd2, Folr1, Frzb, Fst, Gast, Gatm, Gclm, Glp2r, Gnai2,
Gpr26, Grhpr, Gria4, Gsta3, Htr2c, Il22, Il6st, Ivns1abp, Kit, Lynx1, Map3k8, Mgmt, Mir22, Mir451a, Mpg, Mpo, Myd88, Myh11, Myh6, Nacc1, Ndnf, Nfe2l2, Nos1, Nr1i2, Nr1i3,
Ociad1, Pdc, Pomc, Pon1, Prf1, Prkdc, Ptger1, Ptk2, Ptpn22, Rangrf, Rhoj, Ryr1, Ryr2, Sdc4, Spp1, Slc19a1, Slc26a1, Slc47a1, Slc6a2, Slc6a4, Smarcal1, Snca, Sod2, Taar1, Tdp1,
Tdp2, Tgm2, Tiparp, Tmbim6, Trp73, Tusc2, Tyrobp, Usp38

Gene set: Increased Physiological Sensitivity To Xenobiotic MP:0008873
